Set: intramuscular adipose tissue
Species: Homo sapiens
Database: Harmonizome dataset TISSUES Text-mining Tissue Protein Expression Evidence Scores
Description: Adipose tissue which is located throughout skeletal muscle and is responsible for the marbling seen in certain cuts of beef. In humans, excess accumulation of intramuscular fat is associated with insulin resistance and type 2 diabetes. (BRENDA Tissue and Enzyme Source Ontology, BTO_0004043)
Set type: tissue
Association: protein-tissue associations from automated text-mining of biomedical literature
Measurement: association by text-mining

Genes (278):
FABP4, SCD, PRKAG3, FASN, EFCAB11, USP43, MIGA1, MSTN, C6orf52, SREBF1, ACSL4, MC4R, AKIRIN2, CAPN1, FABP3, ELOVL2, SLC44A5, PIEZO2, CLIC5, PPARG, DGAT2, DGAT1, MXRA8, CAST, PLIN2,
RPL27A, TAPT1, ELOVL6, TTLL7, ZNF423, PDHB, INS, JCAD, GOT2, CCDC3, MAMSTR, GEN1, ACACA, HNF4G, XKR4, ZC3H14, LEP, ZMAT3, OR2H2, CHKB, AGPAT5, HSPB1, EML5, TRDN, SDR16C5,
CHCHD7, IDH2, LPL, ACSM1, DOK6, LCORL, ATP5PD, RBP7, CS, PIGL, LPIN1, CMYA5, INPP5K, MTPAP, PTPN21, THRSP, FTO, C1QTNF3, GH1, PLIN1, UBL5, CRTC3, MAT2B, SLC27A1, GPR65,
ADD1, TXNDC2, ST6GALNAC5, APCDD1, MB, RPS20, GPAM, NMT2, TTC8, PPARGC1A, EXTL2, NUDT6, MDFI, PPP3R2, PTGFRN, AGPAT1, ATP6V1C1, OR5AC2, LDB2, KCNK10, ST6GALNAC3, SPATA7, COX11, CCT3, NAPG,
KCNA3, G6PD, CD36, RNF34, UBTF, INSIG1, RFX4, MYH1, LIPE, ADGRL2, PLAAT3, TXNDC12, KCND3, FOXN3, MYOD1, KCTD15, IGLV9-49, CAPN6, GGA2, CD5L, SSR2, GBP2, RAB31, ENO3, MYF5,
CD101, ACSM2A, NPNT, IGF1, PNPLA2, IGF2BP3, SOCS6, PGAM2, MBOAT2, IFI30, TNNI2, DNER, GGA3, PGAM1, SNRNP70, C1QTNF12, S1PR1, BPGM, MYL11, CRTC2, BBS9, PPARA, ATP2A1, DLK1, MYH3,
G0S2, PID1, OBSCN, RYR1, BMPER, WNT10B, SCARB2, CHRNE, UCP3, CMKLR2, TNNI1, NEGR1, NR2E1, PMCH, MYL12B, NFYB, IRS4, IRX6, ANGPTL4, CHD1L, SYCP1, COL11A2, RBP4, SORBS1, IGF2,
MXI1, SCARB1, PLAGL1, NID2, ACLY, TRPS1, HAP1, FSTL1, EEF1A2, ADRB3, TTN, COL11A2P1, MYH6, PCTP, MBD1, GBP1, ANK1, COL4A2, TPI1, IRX3, HOXD10, CKM, CYTL1, MDH2, ADGRL4,
ACTA1, NNAT, MDH1, PIK3C3, AKR7A2, LAMB3, SNRPA, TRIB3, ACTN2, NR6A1, PIAS3, EXT2, INHBA, SHC1, MIR10B, MMP11, ACADVL, MRC1, AVPR1B, DIRAS3, MYH2, PLAG1, PPARD, CPT1A, SQLE,
CAMK2A, MANF, MYL3, CA3, RETN, FABP5, MMP10, SNORA29, NCS1, HNRNPU, MGST1, SP8, DDR2, GDF6, FCER1G, PNPLA3, MAT2A, CHD4, SLITRK1, SIX4, SMPD1, WNT2B, PCYT1A, TTPA, HAT1,
AGL, ACSL1, COX4I1, SFRP4, PTGFR, APOA5, GPI, COPS5, EYA1, S100A10, HSPA1B, DIO3, MIR210, COL10A1, BTG2, PDE4B, PKM, MGLL, CAPN3, MAT1A, ADAM12, GCLM, ADH1A, DHRS9, ASPH,
TOX, RUNX1T1, SNAI1
